Organism: Xenopus laevis
Source: Alliance of Genome Resources disease annotations
Evidence codes: IEA electronic annotation

Associated genes (1):
- knl1.S (kinetochore scaffold 1 S homeolog): implicated via orthology, IEA based on KNL1 (Hsa)

Disease: primary autosomal recessive microcephaly 4
A primary autosomal recessive microcephaly that has material basis in homozygous or compound heterozygous mutation in the KNL1 gene on chromosome 15q15.
Identifier: DOID:0070291
Synonyms: CASC5 & KNL1-RELATED DISORDERS; MCPH4
Parent terms: is a autosomal recessive primary microcephaly
